Organism: Homo sapiens
Source: miEAA, miRPathDB GO Cellular component mature

microRNAs (8):
- hsa-miR-145-3p
- hsa-miR-199a-5p
- hsa-miR-30c-5p
- hsa-miR-22-3p
- hsa-let-7a-2-3p
- hsa-miR-1246
- hsa-let-7g-3p
- hsa-miR-23a-3p

microRNA set: nuclear inner membrane
